# spermatogenic failure 45

Organism: Mus musculus
Source: Alliance of Genome Resources disease annotations
Evidence codes: IEA electronic annotation

A spermatogenic failure characterized by male infertility due to severe teratozoospermia with multiple morphologic abnormalities of the flagella and disruption of the axonemal complex and mitochondrial sheath that has material basis in homozygous or compound heterozygous mutation in the DNAH2 gene on chromosome 17p13.1.

Associated genes (1):
- Dnah2 (dynein, axonemal, heavy chain 2): implicated via orthology, IEA based on DNAH2 (Hsa)

Identifier: DOID:0112163
Synonyms: DNAH2-RELATED CONDITION; SPGF45
Parent terms: is a autosomal recessive disease; is a spermatogenic failure
